# homoserine metabolic process (GO:0009092)

Organism: Saccharomyces cerevisiae
Source: YeastEnrichr library GO Biological Process 2018
Set type: genes annotated to a Gene Ontology biological process

Genes (12):
- CYS3 (cystathionine gamma-lyase CYS3)
- CYS4 (cystathionine beta-synthase CYS4)
- HOM2 (aspartate-semialdehyde dehydrogenase)
- HOM3 (aspartate kinase)
- HOM6 (homoserine dehydrogenase)
- HSU1 (cystathionine gamma-synthase)
- MET2 (homoserine O-acetyltransferase)
- STR2 (cystathionine gamma-synthase)
- STR3 (cystathionine beta-lyase STR3)
- THR1 (homoserine kinase)
- YHR112C (putative cystathionine beta-lyase)
- YML082W (putative cystathionine gamma-synthase)
